Organism: Homo sapiens
Source: Probes & Drugs

Targets (4):
- GAA (alpha glucosidase): biochemical pActivity 4.9
- ALDH1A1 (aldehyde dehydrogenase 1 family member A1): biochemical pActivity 4.55
- KMT2A (lysine methyltransferase 2A): biochemical pActivity 4.2
- TGR: biochemical pActivity 5.35

Compound: PHENOLPHTHALEIN
